Organism: Mus musculus
Source: Gene Ontology annotations
Aspect: biological process
Evidence codes: IEA electronic annotation; IMP mutant phenotype; ISO sequence orthology; ISS sequence or structural similarity

Genes annotated directly (4):
- Ddr1 (discoidin domain receptor family, member 1): involved in, IMP PMID:12065315; IEA; ISO
- Fgfr4 (fibroblast growth factor receptor 4): involved in, ISS; ISO
- Ets1 (Ets proto-oncogene 1, transcription factor): involved in, ISO
- Ddr2 (discoidin domain receptor family, member 2): involved in, IEA

Further genes annotated to more specific terms (19):
Carmil2, Clasp1, Clasp2, Cst3, Cttn, Dpp4, Fap, Fscn1, Gdpd2, Il6, Meltf, Pdpn, Plau, Plaur, Reck, Sema5a, Stat3, Tgfb2, Timp3

GO term: regulation of extracellular matrix disassembly
Any process that modulates the rate, frequency or extent of extracellular matrix disassembly. Extracellular matrix disassembly is a process that results in the breakdown of the extracellular matrix.
Identifier: GO:0010715
Synonyms: regulation of extracellular matrix breakdown; regulation of extracellular matrix degradation
Parent terms: is a regulation of extracellular matrix organization
Regulates: regulates extracellular matrix disassembly
Child terms with annotated genes: negative regulation of extracellular matrix disassembly (6); positive regulation of extracellular matrix disassembly (14)
